# Byssinosis

Organism: Homo sapiens
Source: Harmonizome dataset DISEASES Text-mining Gene-Disease Association Evidence Scores 2025
Set type: disease
Association: gene-disease associations from automated text-mining of biomedical literature
Measurement: association by text-mining

Genes (20):
EPHX1, TOPBP1, CDIPT, CTNNA3, SCP2, ACRV1, SERPINA1, APEX2, CPB2, GSTM1, TLR4, KCNN4, HPGDS, GSX1, CPA2, MSR1, IL4R, HRC, MEFV, A2M
